calcium ion import into cytosol
Rattus norvegicus, Gene Ontology annotations

The directed movement of calcium ion into a cytosol.

Identifier: GO:1902656
Parent terms: is a calcium ion transport
Child terms with annotated genes: calcium ion import across plasma membrane (20)
Aspect: biological process
Evidence codes: IEA electronic annotation; ISO sequence orthology; ISS sequence or structural similarity

Genes annotated directly (2):
- Ms4a1 (membrane spanning 4-domains A1): involved in, IEA; ISO
- Trpv4 (transient receptor potential cation channel, subfamily V, member 4): involved in, ISS; IEA; ISO

Further genes annotated to more specific terms (19):
Trpv3, Trpv1, Cacna1c, Slc24a2, Trpv5, Cacna1d, Cacna1a, Pawr, Cacna1e, Trpv2, Slc8a2, Cacna1f, Trpv6, Cacna1b, Trpm1, Slc8a3, Slc24a4, Trpm2, Cacna1s
